autosomal dominant nonsyndromic deafness 71
Homo sapiens, Alliance of Genome Resources disease annotations

An autosomal dominant nonsyndromic deafness that has material basis in heterozygous mutation in the DMXL2 gene on chromosome 15q21.

Identifier: DOID:0080267
Synonyms: autosomal dominant deafness 71; DFNA71; HEARING LOSS, AUTOSOMAL DOMINANT 71
Parent terms: is a autosomal dominant nonsyndromic deafness
Evidence codes: IAGP association of genotype and phenotype

Associated genes (1):
- DMXL2 (Dmx like 2): implicated, IAGP
